GOMF_DIACYLGLYCEROL_DEPENDENT_CALCIUM_INDEPENDENT_SERINE_THREONINE_KINASE_ACTIVITY
Homo sapiens, MSigDB 2026.2.Hs, GO molecular function

diacylglycerol-dependent, calcium-independent serine/threonine kinase activity

Exact source: GO:0004699

Members (8):
PRKCE, PRKD1, PRKCQ, PRKD3, PRKCD, PRKD2, PRKCH, PRKCI
